KNS42 CENTRAL NERVOUS SYSTEM TenPx39
Homo sapiens, Enrichr library CCLE Proteomics 2020

Set type: proteins with high abundance in a cell line or tissue by mass spectrometry
Resource: https://portals.broadinstitute.org/ccle

Genes (989):
PCDH20, SIN3B, GOLM2, RAB5A, PUF60, GNPAT, PLRG1, SCFD1, QRSL1, CTBP1, GLUD1, SNTB2, PNPLA8, CD74, MAN1A2, LRRC8A, RINT1, SF3B3, FUNDC2, ITGB8, ARSA, MPV17, PPIB, KCNK1, BAZ2B,
DARS2, COL4A5, GNAS, PDSS2, MYH10, HLA-DRB3, COX7B, SORT1, ALDH3A2, SMARCA1, PBXIP1, MAP1B, SLC1A3, SAMM50, TOGARAM1, PDE4A, SLC25A25, SFXN3, SURF4, GPD1, CLK4, CCN2, MFSD6, ACOX3, HSDL2,
SLC35F6, FITM2, PRAF2, MED25, LNP, NUMA1, SNRPF, ANKFY1, G6PC3, DDX39B, CPT1A, EDEM3, LSM10, VMA21, CDH2, PTBP3, IDH3A, ABCB7, PTPMT1, SORL1, NDUFAF1, ANO8, RMDN3, ALG14, NDUFB11,
ARL6IP1, GPAA1, PMPCB, CDH6, BRWD1, ING4, BCL9, ANAPC7, EARS2, SCAMP3, DENND2A, WDR82, GPD2, CTNNA2, NOMO1, DIABLO, ADAM17, CP, USP39, GOLGB1, GPM6B, CHL1, GPC4, SPOCK2, RAB36,
CLTC, PIGS, ADD1, NCALD, CDH16, SLC66A2, TMEM11, ALG2, MTG2, GLYR1, TP53BP1, SPNS1, HTRA2, DOLPP1, NHERF1, PPP1R1A, PMPCA, KIAA1958, BAZ2A, ELAVL4, SAMD4B, ABCD1, MBTPS2, TMEM115, PRKAR2A,
VKORC1L1, IGFBP5, PDE6C, LEMD2, HLA-DPA1, TRIB3, MOXD1, LCLAT1, EI24, DES, ACTA2, BCKDHB, ABHD2, RTN3, CTSA, ATP5F1C, VPS45, RTN4, RNF185, MID2, MTCH2, SF3A3, NOVA1, PRC1, NDUFS2,
PI4KAP2, SMARCB1, GOSR2, LRIG2, MRC2, CRTAP, FAS, ALG3, MMUT, POR, GLG1, ATP5PO, CAMKV, DDRGK1, KIF5C, EXOG, AQR, SOX2, BCKDK, VMP1, RNF167, NUP107, CCDC90B, DST, MTX3,
VPS16, NIPSNAP3A, ZFYVE27, ZNF462, GNAI1, IDUA, GALNT5, DPYSL5, MYCN, HLA-DRA, NBAS, GFAP, TRIQK, NAGLU, H1-2, STRA13, DGCR2, SGSH, ACAD8, CNST, DCAF8L2, PCSK1N, TMEM214, MED16, SF3B1,
EPDR1, CHID1, CEP131, SPTLC1, KIDINS220, VIM, PRKACB, CCDC28B, MICOS13, LMBRD2, EIF3H, ITGBL1, LTBP2, HK3, MED23, PLEKHG4B, RAB13, COA3, SCAMP4, MT-ND1, ITM2B, NSMCE3, RAB14, ARMC10, VPS13A,
COQ6, P3H2, PAXIP1, NUP133, CDK5RAP3, SYMPK, TAPT1, UFL1, INTS4, CDIPT, FOXRED1, NOS1AP, MRPL48, NEU1, SP140, GPX7, MAVS, ANTXR1, GLT8D1, HIRA, SLC25A3, PTPRZ1, PDIA5, DHX35, MBOAT2,
LTAP1, SACM1L, COPS4, HACL1, POLR2E, DHX40, GNB4, EMC7, LONP2, GUSB, DAG1, SCCPDH, SLC25A6, VPS41, CCDC47, TRIM4, MTA3, ITGAV, VPS11, HIP1, PIDD1, NR2C2, VPS39, DNAJC16, XAB2,
FAM8A1, TYW1, TPST2, SSR3, WLS, ARLN, NDUFS7, PRPF8, NR2F1, PLOD1, PI4KA, CAPN5, SRPRA, ABCD3, RHOQ, SLIT2, HSPA13, TGOLN2, NPTN, SUN1, PDZD8, NDUFB6, ROGDI, CROT, SPRYD4,
MPHOSPH8, UGGT1, TMED5, ATP23, LETM1, IL1RAP, A2M, PRCP, MFN1, TXNL4A, BCL2L13, PHIP, SORBS2, CCNT2, CENPP, TENM3, IP6K2, HADHB, AGA, APOO, POLDIP2, TMT1A, PLCH1, TMEM231, SPCS3,
DMAC2, MED13, EML1, SLC25A22, DDX4, LYRM1, CELF1, ZNF532, CHSY3, SEC22B, MT-ND3, ERLEC1, ATP11B, FXR1, MAN1C1, SLC35A1, ECI1, GTF2I, NDUFA11, TMBIM6, GHDC, GTF3C3, ATP2B1, ACAA1, MCOLN1,
PRUNE2, PBX3, BCL2L1, REEP3, TDRP, SHOX2, PLBD2, MTARC1, EMC6, CAMLG, TMEM41A, INTS10, SEH1L, MPDZ, SERINC1, RCN2, GGT7, SLC12A9, ACTB, PTPN9, VANGL2, RAB12, SELL, NRAS, SUOX,
MEGF8, CYP20A1, SDHC, BCAP31, TMOD2, TNFRSF1A, PLEKHA7, DPY19L4, SEMA3A, AARS2, TIMMDC1, PIGK, HACL2, SLC27A1, GPHRB, ATP2B4, B2M, SCG2, FSTL1, TM7SF2, NKTR, TPBG, NME6, SELENOM, VPS26B,
WDR18, MTX2, LIN7A, TOR1AIP1, MSANTD3, PELP1, P3H1, AHCYL1, OSBPL6, DIRAS2, TPP1, RBL2, CDH4, AQP1, FZD1, GALNT2, NDUFAF7, ZAP70, SPECC1, TVP23C, EMC1, PNMA1, IL17RA, B3GAT3, NDUFA13,
PCDHGB2, PSMD14, SOX11, INTS3, FUNDC1, BPTF, BAZ1B, MYEF2, RUNX1T1, CDS2, ARL8A, ZNF316, TAF1, COLEC12, MAGED4, POGZ, POGLUT3, MANBAL, TRIM22, CNPY4, FOXRED2, GAP43, CDK5RAP2, SMU1, HLA-DQB1,
TAOK2, CRISPLD2, JAM3, PALLD, IKBIP, TMEM43, LRP8, FMN2, TRIM47, DEPDC1B, GNA13, NUP85, MED14, ANKIB1, SPTBN4, VLDLR, HNRNPLL, CCM2, IL6ST, CTSV, GNB2, PLD2, PEX2, CHD4, ZNF324,
ZW10, MTA1, LIMK2, ITFG1, AGPAT1, SLC25A13, HEATR5A, OGDHL, SUDS3, CELSR2, CNNM3, HDAC3, DHX9, HLA-DRB1, TEX10, SNX27, SPARCL1, SLC39A7, N4BP2L1, EIF4A3, NSF, SPARC, IMMT, WDR24, LPGAT1,
ATP13A1, RSF1, IDH3G, YIF1A, VIRMA, SENP3, NUP205, DYNC2LI1, ADD3, FKBP8, EFTUD2, CD93, GGCX, LSAMP, TRIM33, SNRNP200, JAGN1, P4HTM, PLXNB2, KDM5D, SLC16A1, PDHA1, ANKEF1, MAOB, NFIB,
CRELD1, CD47, ATP5F1A, SPECC1L, SLC25A29, RAB21, REV1, PALS2, NFIC, SPPL2B, MRPL37, RETREG2, SLC35B2, SMPD4, MOGS, SUGP2, FAM120A, ABHD17A, STK11IP, RAB5B, SRPRB, HMGCL, COL11A1, TM9SF2, BMPR2,
CROCC, LRP4, SSX2IP, STXBP3, RAB10, SLC41A3, SFT2D1, XPR1, TANC2, SEC62, CLCN7, FBXL20, LRRC8E, CEND1, MYDGF, TAF5L, SLC5A6, STT3A, YIPF5, SCFD2, GANAB, IFI27L2, ATG9A, CD99, SMIM7,
PRPH, CARD14, GET1, BICD1, GNAI2, MARCHF6, DMAP1, GGH, ADAR, TECR, GPRASP1, PIGT, UFSP2, EPB41L2, GLB1, ALDH18A1, ABAT, ATL3, MFSD8, KPNA3, YME1L1, HSDL1, CYB5R1, ABCB6, RHOT1,
PTGFRN, ADPGK, GNB3, GON4L, PRPF31, TXNDC15, SPG7, ARHGEF12, DLG5, ILF3, PEX26, CPM, PCGF5, RHBDF1, MED18, RNF157, TICAM2, SLC31A1, SLC25A11, ACAD9, CEP72, PLD3, RAB4A, CKB, RAB5C,
PEDS1, YEATS4, SALL1, DDX23, BST1, HECA, SLC25A12, SEC11A, NDUFB5, PPOX, LIPA, NACC2, SLC25A20, NR2F2, HLA-DRB4, SLC30A6, NUDT16L1, PRPF38A, GLA, NLRX1, SDK1, POLR2A, PROX1, PGRMC1, VCAM1,
LAMA1, RAP1A, FSTL5, RBMY1B, STT3B, NNT, MXRA7, RFTN1, CNIH4, L3MBTL2, PTGR3, NADK2, TMTC3, SNRPD3, RHBDD2, RAB31, PLXDC2, SEC63, AGPS, MTTP, HACD3, RETREG3, RARS2, FKBP15, NUP160,
MIA3, RAB4B, ANAPC4, MED17, TMEM160, RAB35, CD44, CAVIN1, EMD, DHRS7B, AGO4, EFNB2, CYBRD1, ACP2, POTEF, TMEM126A, KTN1, FKBP10, CELSR3, PPT1, STAG1, MGRN1, PDGFRA, TMEM87A, RPN2,
CAPS, INPP5K, ACSS3, LPCAT1, TRAM2, SLC9A6, CHST14, PLXND1, MAN1B1, LMAN2L, GTF3C4, ILF2, TOMM22, BAD, SLC30A1, SCPEP1, GBA2, PDGFC, MAPRE3, TMEM127, GTF3C5, CDC23, TTC14, LAMB2, NIPSNAP1,
TSPAN31, CS, RAB8A, COLGALT1, SUCO, B3GNT3, NCBP1, LYPLAL1, HEXA, MTCL3, CRB2, IDH3B, NDUFA10, ABCA1, RHBDD3, NRG1, HCFC2, PDP1, PIPOX, RSBN1, ARID4B, NAPA, SMARCA4, KDSR, ACP6,
PTPRS, CADM1, LRCH2, ADCY5, ABCC4, GJA1, HNRNPR, MAGT1, HYOU1, ICE2, FYN, RECK, CKAP5, AASS, ALDH3B1, DPM1, COBL, NOMO2, TRRAP, VPS33A, OSGEPL1, PDS5B, HEG1, EPHA3, STARD7,
UBE2B, GTF3C2, SURF1, GRIA1, PEX11B, COL5A2, P3H4, ACOT9, CLPTM1, FAM219A, SDF2, GNG12, GOLIM4, TFF3, TBC1D23, DPM3, CABIN1, APPL2, CACNA2D1, GDAP1, MGST3, ZMYM4, MAIP1, CTDSP2, AMER1,
GLE1, USP13, STX16, CEPT1, THOC5, SMPD1, TMOD1, PDPR, PCDH9, JAM2, EMC2, PC, FAM193A, MORF4L1, SVEP1, MICOS10, SLC33A1, MAGI2, SLC37A3, CENPO, HPCAL4, DAD1, CACNB2, PDIA6, PDCD7,
MCUR1, TM9SF3, AGO3, GLIPR2, ENDOD1, HERC2, SERPINB6, PODXL, GNA11, NCLN, ARL13B, NRP2, MEN1, UBE3C, TOP2B, NRM, MTRF1L, RALA, SLC25A46, PZP, RNF111, XXYLT1, LAYN, ZNF12, ATR,
ALG1, HLA-DQA1, CERS2, OSMR, TAGLN3, RBMXL1, RABL3, EPHX1, FLT4, THOC1, SPOP, SYDE1, PCDHGC3, HSD17B4, HP1BP3, PLOD3, TMED2, ALDH5A1, MAU2, SYNE1, ARMCX3, LLGL1, TAMM41, ECSIT, SETDB1,
EIF2AK3, ARL6IP5, STX4, SLC48A1, PON2, NIBAN1, TOR3A, ZNF655, HLA-DMA, ATP5MG, NUP188, SYP, PEX6, GOT2, PPP1CB, NXT2, RAB33B, MCCC1, RANBP17, UBXN4, INTS8, CHD5, TULP3, LMAN1, MED24,
RALB, TARS2, ANKRD27, ADGRL3, HSD17B12, RAB22A, B3GNT1, SPCS2, DPYSL4, RDX, HMGN3, PET117, ADAM19, IVD, AGPAT4, RBBP5, TMEM259, EXD2, PTPRG, TOM1L2, CLIC6, NPR1, STIM2, MAN2B2, AK5,
GCDH, IFNAR1, CNP, HK1, CLU, PANX2, TMED10, MGAT2, FKBP9, ADGRL2, ATP5MF-PTCD1, NEFH, INTS7, ACOX1, FXR2, ATP5PB, PRPF19, GREM1, LAPTM4A, NCAPD3, DLC1, UBE4A, OXCT1, PIK3IP1, GTF3C1,
ZMPSTE24, CSF1, RAB3D, RBM20, IGHD, PXMP2, TCTN2, MSI1, HLA-DMB, SNRPE, SCAP, CD109, ARL8B, ANK2, TRIM56, TMEM181, RAB23, EFR3B, DDOST, NECTIN1, COLGALT2, KDM4B, MMGT1, SLC49A4, UQCC4,
GIMAP4, GNAQ, DPY19L1, ABHD16A, PPIL2, RNF11, THBS1, B3GLCT, CKAP4, HADHA, PRKAR2B, TMEM201, EFR3A, BSG
